# mitochondrial complex III deficiency nuclear type 4

Organism: Xenopus laevis
Source: Alliance of Genome Resources disease annotations
Evidence codes: IEA electronic annotation

A mitochondrial complex III deficiency that has material basis in homozygous mutation in the UQCRQ gene on chromosome 5q31.

Associated genes (1):
- uqcrq.S (ubiquinol-cytochrome c reductase complex III subunit VII S homeolog): implicated via orthology, IEA based on UQCRQ (Hsa)

Identifier: DOID:0080113
Synonyms: MC3DN4; UQCRQ-RELATED CONDITION
Parent terms: is a mitochondrial complex III deficiency
